Compounds and their targets, Probes & Drugs
Organism: Homo sapiens
Each line gives the genes, then the name.

AADAT (covalent; biochemical pActivity 7.42) -> PD136635
AADAT (covalent; biochemical pActivity 7.43) -> PD139142
AADAT (covalent; biochemical pActivity 7.44) -> PD139407
AADAT (covalent; biochemical pActivity 7.48) -> US8933095, 1
AADAT (covalent; biochemical pActivity 7.52) -> PD139409
AADAT (covalent; biochemical pActivity 7.54) -> PD139144
AADAT (covalent; biochemical pActivity 7.54) -> PD139146
AADAT (covalent; biochemical pActivity 7.66); KYAT1 (biochemical pActivity 4.82); KYAT3 (biochemical pActivity 5.19) -> PD139405
AADAT (covalent; biochemical pActivity 7.78) -> PD136631
AADAT (covalent; biochemical pActivity 8.12) -> PD136641
AADAT (covalent; biochemical pActivity 8.16) -> US8933095, 14
AAK1 (biochemical pActivity 10.15) -> PD127980
AAK1 (biochemical pActivity 4.9) -> SGC-AAK1-1N
AAK1 (biochemical pActivity 8.32; cellular pActivity 8.12) -> LP-922761
AAK1 (biochemical pActivity 9.05; cellular pActivity 8.49) -> BMT-124110
AAK1 (biochemical pActivity 9.15; cellular pActivity 9.22) -> BMT-090605
AAK1 (inhibitor; biochemical pActivity 5.73) -> GSK1379763A
AAK1 (inhibitor; biochemical pActivity 5.77); PIP4K2C (inhibitor; biochemical pActivity 5.67) -> GSK1379748
AAK1 (inhibitor; biochemical pActivity 5.95); ADK (inhibitor; biochemical pActivity 5.87); CLK4 (inhibitor; biochemical pActivity 5.98) -> RO4600445-000
AAK1 (inhibitor; biochemical pActivity 6.1); NEK1 (inhibitor; biochemical pActivity 5.73); IRAK3 (inhibitor; biochemical pActivity 6.29) -> GSK1379751A
AAK1 (inhibitor; biochemical pActivity 8.15) -> forazapadin
AAK1 (inhibitor; biochemical pActivity 8.4; cellular pActivity 8.26) -> compound 21b [PMID: 31136173]
AANAT (biochemical pActivity 7.07) -> Coa-S-Acetyl Tryptamine
ABAT (biochemical pActivity 4.81) -> PD096512
ABAT (biochemical pActivity 5.01) -> PD181318
ABAT (biochemical pActivity 5.01) -> OV329 (hydrochloride)
ABAT (covalent) -> PD135641
ABAT (covalent) -> PD135809
ABAT (covalent) -> PD135811
ABAT (covalent) -> PD135813
ABAT (covalent) -> PD135815
ABAT (covalent) -> PD135817
ABAT (covalent) -> PD135847
ABAT (covalent) -> PD135850
ABAT (covalent; biochemical pActivity 4.0) -> PD135849
ABAT (inhibitor) -> (4e)-4-Aminohex-4-Enoic Acid
ABAT (inhibitor; biochemical pActivity 5.01) -> CPP-115 free base
ABAT (inhibitor; covalent) -> PD132087
ABAT (inhibitor; covalent) -> PD193710
ABCB1 (binding agent; biochemical pActivity 8.3) -> WS-917
